Gene set: MP_INCREASED_CIRCULATING_HDL_CHOLESTEROL_LEVEL
Species: Mus musculus
Database: MSigDB 2026.2.Mm, Mammalian Phenotype Ontology
Description: higher amount in the blood of the small lipoprotein:cholesterol complex that transports cholesterol out of the arteries and to the liver for reprocessing or excretion
Exact source: MP:0001556

Members (238):
Entr1, E130308A19Rik, Ggps1, Adipor1, Slc46a3, Apof, Npy5r, Ppil3, Lep, Scp2, Cav1, Nras, Elk3, Hbs1l, Ntf5, Gulo, Ercc8, Sstr1, Lrrk1, Park7, Slc5a5, Kash5, Wdr53, Tmem163, Tmem9b,
Flvcr2, Serf1, Cyp19a1, Btbd9, Med23, Bbs4, Il12a, Ffar4, Rnf10, Impact, Rmrp, Cdc42, Rab43, Reg3g, Or9g4, Pgcka1, Nodal, Ceacam23, Ms4a4d, S2bpcox16, Shkbp1, Eftud2, Map3k10, Lepr, Alg9,
Trh, Ampd2, Firrm, Anapc15, Rbl2, Lipc, Plac9, Cdca8, Fstl1, Acads, Chrna7, Prlhr, Zc3h13, Hsd11b1, Sla2, Rgs4, Mdk, Wdr45, Smyd2, Rnf14, 1700008P02Rik, Mcu, Pacrg, Shh, Dgkk,
Mgst1, Rhpn1, Rexo2, Snx15, Trip13, Pom121l2, Adcy2, Rec8, Prkra, Krtcap2, Cox10, Arrb2, Rnf145, Tmem87b, Ska2, Usp47, Cybrd1, Irs2, Apoc2, Apmap, Alms1, Duox2, Abcc2, Lrba, Serpinb2,
Cyp17a1, Fgf10, Lonp1, Dnase2b, Bbs9, Fbxo9, Gemin4, Fto, Apoe, Soat2, Gt(ROSA)26Sor, Abcg2, Stx2, Bscl2, Lpin1, Ap2a2, Tmem129, Cxcl9, Ydjc, Slc24a4, Pcsk2, Tbx22, Rnf25, Atxn7l2, Nisch,
Ct45a, Ptpn23, Mir33, Phf8, Kif13b, Aspn, Gimap6, Esr1, Trappc9, Mettl16, Eps15, Ubiad1, Pdzk1, Cacng3, Kctd1, Fndc7, Dicer1, Rbm14, Atp10a, Grm3, Edem1, Resp18, Ldlr, Uts2, Tnfsf4,
Elovl5, Cspg4, Krt34, Cib2, Hilpda, Prr5, Plxnc1, Acan, Rars2, Alg8, Adss2, Tm9sf4, Zfp175, Pdcd6ip, Fam81b, Brwd1, Padi3, C4bp, Otud6a, Adamts16, Arv1, Wdr41, Clock, Slc9a9, Slc10a3,
Ncapd3, Trpm1, Smpd1, Snx6, Scarb1, Ntrk2, Lama5, Vps33b, Rfc1, Ankrd11, Ptgis, Zfp532, Sdc1, Cps1, Hspa5, Col4a5, Soat1, Dntt, Ccl9, Cd36, Slc3a1, Cebpa, Cpe, Gpr12, Lpl,
Mocos, Aqp3, Hnf4a, Fam186b, Nab1, Cfap119, Elmod2, Tchp, Coa3, Cyp7a1, Tmem51, Nr1d1, Fgf20, Hsf2bp, Bmal1, Lipg, Acsm3, Nelfcd, Ccdc93, Nxn, Zmym4, Ltk, Dhrs7b, Il13, Spryd3,
Usp11, Dsg1c, Zbtb24, Aqp1, Duoxa2, Crygs, Taf2, Gfpt1, Yae1d1, Aspm, Rapsn, Heca, Atp11c
